RIPK3
Homo sapiens, Harmonizome dataset Pathway Commons Protein-Protein Interactions

receptor-interacting serine-threonine kinase 3. The product of this gene is a member of the receptor-interacting protein (RIP) family of serine/threonine protein kinases, and contains a C-terminal domain unique from other RIP family members. The encoded protein is predominantly localized to the cytoplasm, and can undergo nucleocytoplasmic shuttling dependent on novel nuclear localization and export signals. It is a component of the tumor necrosis factor (TNF) receptor-I signaling complex, and can induce apoptosis and weakly activate the NF-kappaB transcription factor. [provided by RefSeq, Jul 2008] (NCBI Entrez Gene Database, 11035)

Link: http://www.ncbi.nlm.nih.gov/gene/11035
Set type: interacting protein
Association: protein-protein associations from low-throughput or high-throughput protein-protein interaction data
Measurement: association by data aggregation

Genes (112):
ACTG1, ACTN4, AIF1L, AIFM1, ATAD3A, BASP1, BIRC2, BIRC3, C1QBP, CAD, CALM1, CAPZA1, CAPZB, CASP8, CCT2, CCT5, CCT7, CD14, CDC37, CHUK, CLTC, CORO1C, CTNND1, DAPK1, DBN1,
DDX3X, DDX5, DNAJA1, EEF1A2, EEF1D, EPRS1, FADD, FKBP4, FKBP5, FLNA, GNAI3, GNB1, GNB2, GNB4, GNG12, HADHA, HNRNPA1, HNRNPH1, HSP90AA1, HSP90AB1, HSPA1B, HSPA1L, HSPA5, HSPA8, HSPA9,
IKBKB, IKBKG, INPP5K, IQGAP1, LIMA1, LY96, MLKL, MPRIP, MYH10, MYL12A, MYL6, MYL6B, MYO18A, MYO1B, MYO1C, MYO1D, MYO6, NONO, PGAM5, PPP1CB, PPP1CC, PPP1R12A, PPP1R9B, PRDX1, PRKDC,
PYGL, RAI14, RFX6, RIPK1, RPL23, RPS27, RUVBL1, RUVBL2, SCIN, SIRT2, SKIC8, SLC25A3, SLC25A5, SPECC1L, SPTAN1, SPTBN1, STIP1, TICAM1, TICAM2, TIMM50, TLR3, TLR4, TNFRSF1A, TPM1, TPM3,
TRAF2, TUBA3C, TUBB, TUBB2B, TUBB4A, UBB, UBC, UBE2D1, VIM, XIAP, YWHAE, ZBP1
